# Narrow mouth

Organism: Homo sapiens
Source: Human Phenotype Ontology gene annotations

Distance between the commissures of the mouth more than 2 SD below the mean. Alternatively, an apparently decreased width of the oral aperture (subjective).

Genes with this phenotype in their diseases (245):
- EIF4A3: Richieri Costa-Pereira syndrome (OMIM:268305, 52/53)
- PIGF: onychodystrophy, osteodystrophy, impaired intellectual development, and seizures syndrome (OMIM:619356, 1/2)
- TTN: Autosomal recessive centronuclear myopathy (ORPHA:169186, occasional)
- TRMT10A: Primary microcephaly-mild intellectual disability-young-onset diabetes syndrome (ORPHA:391408, occasional)
- CA2: Osteopetrosis with renal tubular acidosis (ORPHA:2785, occasional)
- GNAI3: Auriculocondylar syndrome (ORPHA:137888, frequent); auriculocondylar syndrome 1 (OMIM:602483, 7/14)
- TNNT3: arthrogryposis, distal, type 2B2 (OMIM:618435, very rare); Distal arthrogryposis type 1 (ORPHA:1146, occasional)
- SH2B1: Distal 16p11.2 microdeletion syndrome (ORPHA:261222, very frequent)
- PIGN: Multiple congenital anomalies-hypotonia-seizures syndrome (ORPHA:280633, occasional)
- NEB: nemaline myopathy 2 (OMIM:256030, 3/7)
- AUTS2: Autism spectrum disorder due to AUTS2 deficiency (ORPHA:352490, frequent); autism spectrum disorder due to AUTS2 deficiency (OMIM:615834, 12/23)
- ADAMTS3: Hennekam syndrome (ORPHA:2136, occasional)
- MYL11: arthrogryposis, distal, type 1C (OMIM:619110, 10/15)
- ALDH18A1: ALDH18A1-related de Barsy syndrome (OMIM:219150)
- GLB1: GM1 gangliosidosis type 2 (OMIM:230600, 1/1)
- SKIC3: trichohepatoenteric syndrome 1 (OMIM:222470)
- SPEN: 1p36 deletion syndrome (ORPHA:1606, frequent)
- TBC1D20: Warburg micro syndrome 4 (OMIM:615663)
- MAPRE2: skin creases, congenital symmetric circumferential, 2 (OMIM:616734, 1/4)
- BPTF (bromodomain PHD finger transcription factor): neurodevelopmental disorder with dysmorphic facies and distal limb anomalies (OMIM:617755, 1/10)
- SLC25A24: Fontaine progeroid syndrome (OMIM:612289)
- COL2A1: multiple epiphyseal dysplasia, Beighton type (OMIM:132450)
- SATB2: chromosome 2q32-q33 deletion syndrome (OMIM:612313); SATB2-associated syndrome due to a chromosomal rearrangement (ORPHA:251028, occasional); 2q32q33 deletion syndrome (ORPHA:251019, occasional)
- ATAD3A (ATPase family AAA domain containing 3A): pontocerebellar hypoplasia, hypotonia, and respiratory insufficiency syndrome, neonatal lethal (OMIM:618810)
- ATP6V0A2: autosomal recessive cutis laxa type 2A (OMIM:219200)
- SOX9: campomelic dysplasia (OMIM:114290, 1/5)
- ATP6V1E1: autosomal recessive cutis laxa type 2C (OMIM:617402, 1/2)
- MED12L: Nizon-Isidor syndrome (OMIM:618872, 1/7)
- PSMD12: Stankiewicz-Isidor syndrome (OMIM:617516, 1/1)
- TRMT5: combined oxidative phosphorylation defect type 26 (OMIM:616539, 1/2)
- TNNI2: Distal arthrogryposis type 1 (ORPHA:1146, occasional); distal arthrogryposis type 2B1 (OMIM:601680)
- SON: ZTTK syndrome (OMIM:617140)
- NALCN: Freeman-Sheldon syndrome (ORPHA:2053, very frequent); Congenital limbs-face contractures-hypotonia-developmental delay syndrome (ORPHA:562528, occasional); Distal arthrogryposis type 1 (ORPHA:1146, occasional)
- MEG3: Kagami-Ogata syndrome due to paternal uniparental disomy of chromosome 14 (ORPHA:96334, occasional); Temple syndrome due to maternal uniparental disomy of chromosome 14 (ORPHA:96184, occasional)
- PIGA: multiple congenital anomalies-hypotonia-seizures syndrome 2 (OMIM:300868, 1/2)
- SCN1A: developmental and epileptic encephalopathy 6B (OMIM:619317, 1/9)
- LMNA: Hutchinson-Gilford progeria syndrome (ORPHA:740, very frequent); Restrictive dermopathy (ORPHA:1662, very frequent)
- CDC45: Ear-patella-short stature syndrome (ORPHA:2554, very frequent); Meier-Gorlin syndrome 7 (OMIM:617063)
- BIN1 (bridging integrator 1): Autosomal recessive centronuclear myopathy (ORPHA:169186, occasional)
- COL7A1: Autosomal recessive generalized dystrophic epidermolysis bullosa, severe form (ORPHA:79408, occasional); recessive dystrophic epidermolysis bullosa (OMIM:226600); Autosomal recessive generalized dystrophic epidermolysis bullosa, intermediate form (ORPHA:89842, occasional)
- SPEG: myopathy, centronuclear, 5 (OMIM:615959, 1/3); Autosomal recessive centronuclear myopathy (ORPHA:169186, occasional)
- CHD6: Hallermann-Streiff syndrome (ORPHA:2108, frequent)
- PAFAH1B1: 17p13.3 microduplication syndrome (ORPHA:217385, very frequent)
- OSGEP: Galloway-Mowat syndrome 3 (OMIM:617729)
- RIPK4: Bartsocas-Papas syndrome (ORPHA:1234, frequent)
- YWHAE: 17p13.3 microduplication syndrome (ORPHA:217385, very frequent)
- KARS1: leukoencephalopathy, progressive, infantile-onset, with or without deafness (OMIM:619147, 1/1)
- FBN1: Acromicric dysplasia (ORPHA:969, frequent); Acromicric dysplasia (OMIM:102370)
- HUWE1: intellectual developmental disorder, X-linked, syndromic, Turner type (OMIM:309590, 1/21)
- PTCH1: Monosomy 9q22.3 syndrome (ORPHA:77301, very frequent)
- HIVEP2 (HIVEP zinc finger 2): intellectual developmental disorder, autosomal dominant 43 (OMIM:616977, 1/3)
- APC: 5q22 microdeletion syndrome (ORPHA:261584, frequent)
- SCARF2: Van den Ende-Gupta syndrome (ORPHA:2460, occasional); van den Ende-Gupta syndrome (OMIM:600920, 4/4)
- GJA1: oculodentodigital dysplasia, autosomal recessive (OMIM:257850)
- RREB1 (ras responsive element binding protein 1): 22q11.2 deletion syndrome (ORPHA:567, occasional)
- SYNGAP1: SYNGAP1-related developmental and epileptic encephalopathy (ORPHA:544254, occasional)
- CHST14: Musculocontractural Ehlers-Danlos syndrome (ORPHA:2953, very frequent); Ehlers-Danlos syndrome, musculocontractural type 1 (OMIM:601776, 4/4)
- CTCF (CCCTC-binding factor): CTCF-related neurodevelopmental disorder (OMIM:615502, 7/50); CTCF-related neurodevelopmental disorder (ORPHA:363611, occasional)
- CCND2: Megalencephaly-polymicrogyria-postaxial polydactyly-hydrocephalus syndrome (ORPHA:83473, frequent)
- BBS7: Bardet-Biedl syndrome 7 (OMIM:615984, 2/2)
- CDC6: Ear-patella-short stature syndrome (ORPHA:2554, very frequent)
- TBX4: Tetraamelia-multiple malformations syndrome (ORPHA:3301, frequent); 17q23.1q23.2 microdeletion syndrome (ORPHA:261279, occasional)
- TUBB: skin creases, congenital symmetric circumferential, 1 (OMIM:156610, 3/3)
- PHACTR1: developmental and epileptic encephalopathy, 70 (OMIM:618298, 1/2)
- PLCB4: Auriculocondylar syndrome (ORPHA:137888, frequent); auriculocondylar syndrome 2 (OMIM:614669, 14/27); auriculocondylar syndrome 2B (OMIM:620458, 1/1)
- PIEZO2: Marden-Walker syndrome (OMIM:248700); Marden-Walker syndrome (ORPHA:2461, very frequent)
- FREM2: Fraser syndrome 2 (OMIM:617666, 1/4)
- SUPT16H: neurodevelopmental disorder with dysmorphic facies and thin corpus callosum (OMIM:619480, 1/5)
- TWIST1: Sweeney-Cox syndrome (OMIM:617746, 1/2)
- MDM2: lessel-kubisch syndrome (OMIM:618681, 1/1)
- RNH1: encephalitis, acute, infection-induced, susceptibility to, 12 (OMIM:620461, 1/2)
- EXTL3: Skeletal dysplasia-T-cell immunodeficiency-developmental delay syndrome (ORPHA:508533, occasional)
- CHSY1: Temtamy preaxial brachydactyly syndrome (ORPHA:363417, occasional)
- BMPR1A: Juvenile polyposis of infancy (ORPHA:79076, occasional)
- PIK3CA: Cowden syndrome 5 (OMIM:615108)
- MCM5: Meier-Gorlin syndrome 8 (OMIM:617564, 1/1)
- CEP57: mosaic variegated aneuploidy syndrome 2 (OMIM:614114, 1/1)
- MAPK1: Distal 22q11.2 microdeletion syndrome (ORPHA:261330, occasional)
- LEMD2: Marbach-Rustad progeroid syndrome (OMIM:619322, 1/2)
- PRKCZ: 1p36 deletion syndrome (ORPHA:1606, frequent)
- KCNAB2 (potassium voltage-gated channel subfamily A regulatory beta subunit 2): 1p36 deletion syndrome (ORPHA:1606, frequent)
- SKI: 1p36 deletion syndrome (ORPHA:1606, frequent)
- TXNL4A: choanal atresia-hearing loss-cardiac defects-craniofacial dysmorphism syndrome (OMIM:608572, 1/14)
- CAMTA1: Non-progressive cerebellar ataxia with intellectual disability (ORPHA:314647, very rare); cerebellar dysfunction with variable cognitive and behavioral abnormalities (OMIM:614756, 3/14)
- B3GAT3: Larsen-like syndrome, B3GAT3 type (OMIM:245600, 10/19)
- WNT3 (Wnt family member 3): Tetraamelia-multiple malformations syndrome (ORPHA:3301, frequent)
- CCBE1: Hennekam syndrome (ORPHA:2136, occasional); Hennekam lymphangiectasia-lymphedema syndrome 1 (OMIM:235510)
- SCNM1 (sodium channel modifier 1): orofaciodigital syndrome 19 (OMIM:620107, 2/4)
- ECEL1: distal arthrogryposis type 5D (OMIM:615065, 3/10)
- POLR1C: Treacher-Collins syndrome (ORPHA:861, occasional)
- EIF4A2: neurodevelopmental disorder with hypotonia and speech delay, with or without seizures (OMIM:620455, 1/1)
- AMMECR1: midface hypoplasia, hearing impairment, elliptocytosis, and nephrocalcinosis (OMIM:300990, 1/1)
- POLR1B: Treacher-Collins syndrome (ORPHA:861, occasional)
- GABRA3: epilepsy, X-linked 2, with or without impaired intellectual development and dysmorphic features (OMIM:301091, 5/15)
- NEDD4L: periventricular nodular heterotopia 7 (OMIM:617201, 1/7)
- MECP2: intellectual developmental disorder, X-linked, syndromic, Lubs type (OMIM:300260)
- RYR1: Benign Samaritan congenital myopathy (ORPHA:324581, occasional); Autosomal recessive centronuclear myopathy (ORPHA:169186, occasional)
- HEATR3: Diamond-Blackfan anemia 21 (OMIM:620072, 1/6)
- IGF1R (insulin like growth factor 1 receptor): growth delay due to insulin-like growth factor I resistance (OMIM:270450)
- MADD: deeah syndrome (OMIM:619004, 10/12)
- POR (cytochrome p450 oxidoreductase): Congenital adrenal hyperplasia due to cytochrome P450 oxidoreductase deficiency (ORPHA:95699, occasional)
- SLC26A2: Diastrophic dysplasia (ORPHA:628, occasional)
- UFD1: 22q11.2 deletion syndrome (ORPHA:567, occasional)
- COG1: COG1-congenital disorder of glycosylation (OMIM:611209, 1/2); COG1-CDG (ORPHA:263508, occasional)
- MAF: Aymé-Gripp syndrome (ORPHA:1272, frequent); Ayme-Gripp syndrome (OMIM:601088, 10/15)
- COL11A2: Fibrochondrogenesis (ORPHA:2021, frequent)
- POGZ: White-Sutton syndrome (ORPHA:468678, occasional)
- JMJD1C: 22q11.2 deletion syndrome (ORPHA:567, occasional)
- MYH3: Freeman-Sheldon syndrome (ORPHA:2053, very frequent); distal arthrogryposis type 2B3 (OMIM:618436, 3/3); Distal arthrogryposis type 1 (ORPHA:1146, occasional); 1 more
- TBX1: 22q11.2 deletion syndrome (ORPHA:567, occasional)
- EP300: Rubinstein-Taybi syndrome due to EP300 haploinsufficiency (OMIM:613684, 4/8); Rubinstein-Taybi syndrome due to CREBBP mutations (OMIM:180849, 1/1)
- MUSK: fetal akinesia deformation sequence 1 (OMIM:208150, 3/11)
- FBXO11 (F-box protein 11): intellectual developmental disorder with dysmorphic facies and behavioral abnormalities (OMIM:618089, 1/20)
- XPO1: 2p15p16.1 microdeletion syndrome (ORPHA:261349, very frequent)
- CHRNG: autosomal recessive multiple pterygium syndrome (OMIM:265000, 2/3)
- CHD7: CHARGE syndrome (ORPHA:138, frequent)
- TLK2: intellectual developmental disorder, autosomal dominant 57 (OMIM:618050)
- MMP1: Autosomal recessive generalized dystrophic epidermolysis bullosa, severe form (ORPHA:79408, occasional)
- TP63: Rapp-Hodgkin syndrome (OMIM:129400, 1/1)
- TRIP4: spinal muscular atrophy with congenital bone fractures 1 (OMIM:616866, 2/4)
- PDPN: 1p36 deletion syndrome (ORPHA:1606, frequent)
- CRKL: Distal 22q11.2 microdeletion syndrome (ORPHA:261330, occasional)
- RLIM: intellectual disability, X-linked 61 (OMIM:300978)
- GSC: short stature-auditory canal atresia-mandibular hypoplasia-skeletal anomalies syndrome (OMIM:602471, 1/4)
- CAV1: partial lipodystrophy, congenital cataracts, and neurodegeneration syndrome (OMIM:606721, 1/2)
- GP1BB: 22q11.2 deletion syndrome (ORPHA:567, occasional)
- STXBP1: 9q33.3q34.11 microdeletion syndrome (ORPHA:495818, frequent)
- ORC1 (origin recognition complex subunit 1): Meier-Gorlin syndrome 1 (OMIM:224690, 3/4); Ear-patella-short stature syndrome (ORPHA:2554, very frequent)
- ZMPSTE24: Mandibuloacral dysplasia with type B lipodystrophy (ORPHA:90154, very frequent); mandibuloacral dysplasia with type B lipodystrophy (OMIM:608612, 1/1); Hutchinson-Gilford progeria syndrome (ORPHA:740, very frequent); 2 more
- REL: 2p15p16.1 microdeletion syndrome (ORPHA:261349, very frequent)
- IARS2: Cataract-growth hormone deficiency-sensory neuropathy-sensorineural hearing loss-skeletal dysplasia syndrome (ORPHA:436174, very frequent); cataract-growth hormone deficiency-sensory neuropathy-sensorineural hearing loss-skeletal dysplasia syndrome (OMIM:616007, 1/3)
- PAX3: Craniofacial-deafness-hand syndrome (ORPHA:1529, very frequent)
- FAT4: Hennekam lymphangiectasia-lymphedema syndrome 2 (OMIM:616006, 6/9); Hennekam syndrome (ORPHA:2136, occasional); Cerebrofacioarticular syndrome (ORPHA:314679, occasional)
- SMAD4: Myhre syndrome (OMIM:139210, 7/8); Myhre syndrome (ORPHA:2588, very frequent)
- GNB2: neurodevelopmental disorder with hypotonia and dysmorphic facies (OMIM:619503, 1/1)
- SIN3A: chromosome 15q24 deletion syndrome (OMIM:613406, 3/11); 15q24 microdeletion syndrome (ORPHA:94065, occasional)
- BMP2: 20p12.3 microdeletion syndrome (ORPHA:261295, frequent)
- TOP2B: B-cell immunodeficiency, distal limb anomalies, and urogenital malformations (OMIM:609296, 2/2)
- PPP1R15B: microcephaly, short stature, and impaired glucose metabolism 2 (OMIM:616817, occasional); Primary microcephaly-mild intellectual disability-young-onset diabetes syndrome (ORPHA:391408, occasional)
- ORC6: Ear-patella-short stature syndrome (ORPHA:2554, very frequent); Meier-Gorlin syndrome 3 (OMIM:613803, 1/3)
- UFC1: neurodevelopmental disorder with spasticity and poor growth (OMIM:618076, 1/8)
- RECQL4: Baller-Gerold syndrome (OMIM:218600, 1/6); Baller-Gerold syndrome (ORPHA:1225, frequent)
- RNU4-2: neurodevelopmental disorder with hypotonia, brain anomalies, distinctive facies, and absent language (OMIM:620851, 2/50)
- OTX2: Agnathia-holoprosencephaly-situs inversus syndrome (ORPHA:990, very frequent)
- RBSN: Kariminejad neurodevelopmental syndrome (OMIM:620937, 1/3)
- TPM2: Distal arthrogryposis type 1 (ORPHA:1146, occasional); arthrogryposis, distal, type 1A (OMIM:108120)
- CLCF1 (cardiotrophin like cytokine factor 1): Crisponi syndrome (ORPHA:1545, occasional)
- PTEN: Juvenile polyposis of infancy (ORPHA:79076, occasional); Cowden syndrome 1 (OMIM:158350)
- BPNT2: chondrodysplasia with joint dislocations, gPAPP type (OMIM:614078)
- GRB10: Silver-Russell syndrome due to maternal uniparental disomy of chromosome 7 (ORPHA:96182, occasional)
- UBE4B: 1p36 deletion syndrome (ORPHA:1606, frequent)
- SEMA3E: CHARGE syndrome (ORPHA:138, frequent)
- TAF6: Alazami-Yuan syndrome (OMIM:617126, 1/4)
- KIF7: acrocallosal syndrome (OMIM:200990, 2/59)
- GABRD: 1p36 deletion syndrome (ORPHA:1606, frequent)
- SP7: osteogenesis imperfecta type 12 (OMIM:613849, 1/1)
- ARVCF: 22q11.2 deletion syndrome (ORPHA:567, occasional)
- ZBTB20 (zinc finger and BTB domain containing 20): Primrose syndrome (OMIM:259050, 3/6)
- CENPT: short stature and microcephaly with genital anomalies (OMIM:618702, 1/2)
- COL11A1: fibrochondrogenesis 1 (OMIM:228520); Fibrochondrogenesis (ORPHA:2021, frequent)
- ORC4: Ear-patella-short stature syndrome (ORPHA:2554, very frequent); Meier-Gorlin syndrome 2 (OMIM:613800, 2/2)
- NFIX: 19p13.3 microduplication syndrome (ORPHA:447980, frequent); Malan overgrowth syndrome (ORPHA:420179, occasional); Malan overgrowth syndrome (OMIM:614753, 2/4)
- TRIM33: Dislocation of the hip-dysmorphism syndrome (ORPHA:2412, frequent)
- FAM20C: lethal osteosclerotic bone dysplasia (OMIM:259775)
- DHCR24: Desmosterolosis (ORPHA:35107, frequent)
- SOX6: Tolchin-Le Caignec syndrome (OMIM:618971, 1/19)
- CREBBP: Rubinstein-Taybi syndrome due to CREBBP mutations (OMIM:180849, 1/1)
- PRRX1: agnathia-otocephaly complex (OMIM:202650, 2/2); Agnathia-holoprosencephaly-situs inversus syndrome (ORPHA:990, very frequent)
- BCR: Distal 22q11.2 microdeletion syndrome (ORPHA:261330, occasional)
- CRELD1 (CRELD disulfide isomerase 1): Jeffries-Lakhani neurodevelopmental syndrome (OMIM:620771, 1/18)
- ASXL1: Bohring-Opitz syndrome (OMIM:605039, 1/6)
- SEC24C: 22q11.2 deletion syndrome (ORPHA:567, occasional)
- B4GALT7: Ehlers-Danlos syndrome, spondylodysplastic type, 1 (OMIM:130070, 28/30); B4GALT7-related spondylodysplastic Ehlers-Danlos syndrome (ORPHA:75496, frequent)
- NAA80: auroneurodental syndrome (OMIM:620830, 2/2)
- TCOF1: Treacher Collins syndrome 1 (OMIM:154500); Treacher-Collins syndrome (ORPHA:861, occasional)
- FGFR2: Beare-Stevenson cutis gyrata syndrome (OMIM:123790, 1/1); Cutis gyrata-acanthosis nigricans-craniosynostosis syndrome (ORPHA:1555, occasional)
- AKT3 (AKT serine/threonine kinase 3): Megalencephaly-polymicrogyria-postaxial polydactyly-hydrocephalus syndrome (ORPHA:83473, frequent)
- MED16: Guillouet-Gordon syndrome (OMIM:621220, 5/5)
- LTBP3: Acromicric dysplasia (ORPHA:969, frequent)
- RTTN: microcephalic primordial dwarfism due to RTTN deficiency (OMIM:614833); Microcephalic cortical malformations-short stature due to RTTN deficiency (ORPHA:468631, occasional)
- BCL11A: 2p15p16.1 microdeletion syndrome (ORPHA:261349, very frequent)
- RAB3GAP1: Warburg micro syndrome 1 (OMIM:600118, 2/7)
- LGI3: intellectual developmental disorder with muscle tone abnormalities and distal skeletal defects (OMIM:620007, 6/16)
- COL3A1: Vascular Ehlers-Danlos syndrome (ORPHA:286, occasional)
- KAT6A (lysine acetyltransferase 6A): autosomal dominant intellectual disability-craniofacial anomalies-cardiac defects syndrome (OMIM:616268, 2/5)
- NOTCH2: acroosteolysis dominant type (OMIM:102500, 9/9); Hajdu-Cheney syndrome (ORPHA:955, frequent)
- RERE: 1p36 deletion syndrome (ORPHA:1606, frequent)
- MED12: blepharophimosis - intellectual disability syndrome, MKB type (OMIM:300895, 5/5)
- UBE3B: oculocerebrofacial syndrome, Kaufman type (OMIM:244450, 4/4)
- DCHS1: Cerebrofacioarticular syndrome (ORPHA:314679, occasional)
- TM2D3: neurocardiorenal malformation syndrome (OMIM:621379, 1/1)
- CDT1: Ear-patella-short stature syndrome (ORPHA:2554, very frequent); Meier-Gorlin syndrome 4 (OMIM:613804, 2/7)
- POLR1D: Treacher-Collins syndrome (ORPHA:861, occasional)
- LMX1B: 9q33.3q34.11 microdeletion syndrome (ORPHA:495818, frequent)
- RTL1: Kagami-Ogata syndrome due to paternal uniparental disomy of chromosome 14 (ORPHA:96334, occasional); Temple syndrome due to maternal uniparental disomy of chromosome 14 (ORPHA:96184, occasional)
- CDK13: congenital heart defects, dysmorphic facial features, and intellectual developmental disorder (OMIM:617360, 3/7)
- PQBP1: Hamel cerebro-palato-cardiac syndrome (ORPHA:93946, very frequent); Renpenning syndrome (OMIM:309500, 3/30)
- MTX2: mandibuloacral dysplasia progeroid syndrome (OMIM:619127, 5/7)
- PRDM16: 1p36 deletion syndrome (ORPHA:1606, frequent)
- GBA1: Gaucher disease perinatal lethal (OMIM:608013)
- POU4F1 (POU class 4 homeobox 1): Non-progressive cerebellar ataxia with intellectual disability (ORPHA:314647, very rare)
- PIK3R2: Megalencephaly-polymicrogyria-postaxial polydactyly-hydrocephalus syndrome (ORPHA:83473, frequent)
- GMNN: Ear-patella-short stature syndrome (ORPHA:2554, very frequent)
- TMLHE: epsilon-trimethyllysine hydroxylase deficiency (OMIM:300872, 2/2)
- NONO (non-POU domain containing octamer binding): intellectual developmental disorder, X-linked, syndromic 34 (OMIM:300967, 2/3)
- H3-3A: Bryant-Li-Bhoj neurodevelopmental syndrome 1 (OMIM:619720, 1/33)
- TGDS: Catel-Manzke syndrome (OMIM:616145, 1/5)
- MMP23B (matrix metallopeptidase 23B): 1p36 deletion syndrome (ORPHA:1606, frequent)
- NFIA: brain malformations with or without urinary tract defects (OMIM:613735)
- LUZP1: 1p36 deletion syndrome (ORPHA:1606, frequent)
- DLK1: Kagami-Ogata syndrome due to paternal uniparental disomy of chromosome 14 (ORPHA:96334, occasional); Temple syndrome due to maternal uniparental disomy of chromosome 14 (ORPHA:96184, occasional)
- COG7: COG7-CDG (ORPHA:79333, occasional); COG7-congenital disorder of glycosylation (OMIM:608779, 3/3)
- HIRA: 22q11.2 deletion syndrome (ORPHA:567, occasional)
- COMT: 22q11.2 deletion syndrome (ORPHA:567, occasional)
- RSPO2: Tetraamelia-multiple malformations syndrome (ORPHA:3301, frequent)
- DCPS: Al-Raqad syndrome (OMIM:616459, 3/3)
- CRLF1: Cold-induced sweating syndrome 1 (OMIM:272430); Crisponi syndrome (ORPHA:1545, occasional)
- EDN1 (endothelin 1): Auriculocondylar syndrome (ORPHA:137888, frequent)
- POLR3A: Wiedemann-Rautenstrauch syndrome (OMIM:264090); Wiedemann-Rautenstrauch syndrome (ORPHA:3455, very frequent)
- RNF2: Luo-Schoch-Yamamoto syndrome (OMIM:619460, 1/2)
- SMS: X-linked intellectual disability, Snyder type (ORPHA:3063, occasional)
- ZMIZ1: neurodevelopmental disorder with dysmorphic facies and distal skeletal anomalies (OMIM:618659)
- DONSON: Meier-Gorlin syndrome 10 (OMIM:621528, 3/3); microcephaly-micromelia syndrome (OMIM:251230)
- HECTD4: neurodevelopmental disorder with seizures, spasticity, and complete or partial agenesis of the corpus callosum (OMIM:620250, 1/7)
- DSE: Musculocontractural Ehlers-Danlos syndrome (ORPHA:2953, very frequent); Ehlers-Danlos syndrome, musculocontractural type 2 (OMIM:615539)
- MYBPC1: myopathy, congenital, with tremor (OMIM:618524, 1/7); Distal arthrogryposis type 1 (ORPHA:1146, occasional)
- SCYL2: arthrogryposis multiplex congenita 4, neurogenic, with agenesis of the corpus callosum (OMIM:618766, 6/6)
- HSPG2: Dyssegmental dysplasia, Silverman-Handmaker type (ORPHA:1865, occasional); 1p36 deletion syndrome (ORPHA:1606, frequent); Silverman-Handmaker type dyssegmental dysplasia (OMIM:224410, 1/2); 2 more
- AHDC1: AHDC1-related intellectual disability - obstructive sleep apnea - mild dysmorphism syndrome (OMIM:615829, 1/11)
- KDM2B: neurodevelopmental disorder with congenital cardiac defects and variable renal and ocular abnormalities (OMIM:621474, 1/8)
- CHST3: Larsen-like syndrome, B3GAT3 type (OMIM:245600, 10/19)
- ITGA3: epidermolysis bullosa, junctional 7, with interstitial lung disease and nephrotic syndrome (OMIM:614748)
- SEPTIN9: amyotrophic neuralgia (OMIM:162100); Neuralgic amyotrophy (ORPHA:2901, occasional)
- HDAC9: auriculocondylar syndrome 4 (OMIM:620457, 8/10)
- CANT1: Desbuquois dysplasia 1 (OMIM:251450)
- POLD1 (DNA polymerase delta 1, catalytic subunit): mandibular hypoplasia-deafness-progeroid syndrome (OMIM:615381)
- CASZ1: 1p36 deletion syndrome (ORPHA:1606, frequent)
- PCGF2: turnpenny-fry syndrome (OMIM:618371, 7/13)
- SETBP1: intellectual developmental disorder, autosomal dominant 29 (OMIM:616078, 1/6)
- FLNA: Otopalatodigital syndrome type 2 (ORPHA:90652, very frequent); otopalatodigital syndrome type 2 (OMIM:304120, 1/1); otopalatodigital syndrome type 1 (OMIM:311300)
- RPL10 (ribosomal protein L10): X-linked intellectual disability-cerebellar hypoplasia-spondylo-epiphyseal dysplasia syndrome (ORPHA:459070, occasional); intellectual developmental disorder, X-linked, syndromic 35 (OMIM:300998, 1/4)
- CACNA1C: neurodevelopmental disorder with hypotonia, language delay, and skeletal defects with or without seizures (OMIM:620029, 1/1)
- CLCN3 (Cl-/H+ antiporter 3): neurodevelopmental disorder with hypotonia and brain abnormalities (OMIM:619512, 1/9)
- BCL11B (BCL11 transcription factor B): intellectual developmental disorder with speech delay, dysmorphic facies, and t-cell abnormalities (OMIM:618092, 2/12)
- ATXN7L3: Harel-Tora neurodevelopmental syndrome (OMIM:621377, 4/9)

Genes in whose patients this phenotype was looked for and not seen (1):
- FILIP1 (filamin A interacting protein 1): neuromuscular disorder, congenital, with dysmorphic facies (OMIM:620775, 0/5)

Identifier: HP:0000160
Synonyms: Microstomia; Small mouth; Small oral aperture
Parent terms: is a Abnormality of mouth size
